Organism: Homo sapiens
Source: Enrichr library Virus-Host PPI P-HIPSTer 2020
Set type: human proteins that interact, or are predicted to interact, with a virus or viral protein
Resource: http://phipster.org/

Genes (11):
- ATM (ATM serine/threonine kinase)
- BRCA1 (BRCA1 DNA repair associated)
- EGFR (epidermal growth factor receptor)
- NMT1 (N-myristoyltransferase 1)
- SFN (stratifin)
- YWHAB (tyrosine 3-monooxygenase/tryptophan 5-monooxygenase activation protein beta)
- YWHAE (tyrosine 3-monooxygenase/tryptophan 5-monooxygenase activation protein epsilon)
- YWHAG (tyrosine 3-monooxygenase/tryptophan 5-monooxygenase activation protein gamma)
- YWHAH (tyrosine 3-monooxygenase/tryptophan 5-monooxygenase activation protein eta)
- YWHAQ (tyrosine 3-monooxygenase/tryptophan 5-monooxygenase activation protein theta)
- YWHAZ (tyrosine 3-monooxygenase/tryptophan 5-monooxygenase activation protein zeta)

Gene set: Human rhinovirus B91 1A
